microRNA set: insulin metabolic process (GO:1901142)
Species: Mus musculus
Database: miEAA, GO Annotations indirect mature

microRNAs (20):
mmu-miR-124-3p, mmu-miR-344e-3p, mmu-miR-7a-5p, mmu-miR-210-3p, mmu-miR-362-5p, mmu-miR-335-3p, mmu-miR-466f-3p, mmu-miR-703, mmu-miR-344d-3p, mmu-miR-155-5p, mmu-miR-324-3p, mmu-miR-17-5p, mmu-miR-410-3p, mmu-miR-30e-5p, mmu-miR-1192, mmu-miR-294-5p, mmu-miR-7b-5p, mmu-miR-295-5p, mmu-miR-495-3p, mmu-miR-291a-3p
